# spondylometaphyseal dysplasia with cone-rod dystrophy

Organism: Caenorhabditis elegans
Source: Alliance of Genome Resources disease annotations
Evidence codes: IEA electronic annotation

A spondylometaphyseal dysplasia characterized by postnatal growth deficiency, profound short stature, rhizomelia with bowing of the lower extremities, platyspondyly with anterior vertebral protrusions, progressive metaphyseal irregularity and cupping with shortened tubular bones, and early-onset progressive visual impairment associated with a pigmentary maculopathy and electroretinographic evidence of cone-rod dysfunction that has material basis in homozygous or compound heterozygous mutation in the PCYT1A gene on chromosome 3q29.

Associated genes (2):
- pcyt-1 (Putative choline-phosphate cytidylyltransferase;choline-phosphate cytidylyltransferase): implicated via orthology, IEA based on PCYT1A (Hsa)
- Y18H1A.11 (choline-phosphate cytidylyltransferase): implicated via orthology, IEA based on PCYT1A (Hsa)

Identifier: DOID:0112300
Synonyms: SMD-CRD; SMDCRD; spondylometaphyseal dysplasia-cone-rod dystrophy syndrome
Parent terms: is a autosomal recessive disease; is a spondylometaphyseal dysplasia; is a retinitis pigmentosa
